Amniotic ectoderm cells, Blood
Homo sapiens, singleCellBase

Subtypes: Amniotic ectoderm and posterior primitive streak
Papers: Controlled modelling of Human epiblast and amnion development using stem cells
Tissue: Blood

Markers, PMID 31511693 (1):
- CDX2 (caudal type homeobox 2)
